MMADHC
Homo sapiens, Enrichr library BioPlex 2017

Set type: proteins that physically interact with the named protein or belong to its complex
Resource: http://bioplex.hms.harvard.edu/

Genes (11):
- AURKAIP1 (aurora kinase A interacting protein 1)
- C1orf94 (chromosome 1 open reading frame 94)
- CCDC69 (coiled-coil domain containing 69)
- FGL1 (fibrinogen like 1)
- KIF12 (kinesin family member 12)
- MRPS24 (mitochondrial ribosomal protein S24)
- NDUFS7 (NADH:ubiquinone oxidoreductase core subunit S7)
- RASL10B (RAS like family 10 member B)
- SDHB (succinate dehydrogenase complex iron sulfur subunit B)
- SFPQ (splicing factor proline and glutamine rich)
- SPMIP6 (sperm microtubule inner protein 6)
